microRNA set: COPB1
Species: Homo sapiens
Database: miEAA, NPInter precursor

microRNAs (8):
hsa-mir-320a hsa-mir-26a-1 hsa-mir-448 hsa-mir-98 hsa-mir-6807 hsa-mir-196a-2 hsa-mir-107 hsa-mir-6838
